ZKSCAN2 (zinc finger with KRAB and SCAN domains 2)
Homo sapiens, ChEA3 tissue library, circulatory

Content: genes co-expressed with the factor in samples of this tissue

Co-expressed genes (300):
PRDM10, MKRN2, AJUBA, MYLK4, CAMSAP1, RRP1B, FBXO28, EXOC2, RAG1, GPATCH1, RP11-1277A3.2, KCMF1, GMEB2, ATXN1L, AMMECR1L, TDRD7, BRAP, ASB7, ZNF697, MARS2, ZNF501, CANX, AEN, OR7E26P, IFNA20P,
ZNFX1, CDV3, CTRB2, CMPK2, VPS33B, NKPD1, GCC1, C6orf47, MC5R, RP11-694I15.7, CTRB1, SQSTM1, ZBED4, ELP3, TEKT1, ACR, SLC8A2, SMTNL1, USP18, RIGI, DUS4L, SRMS, RSAD2, OR7E115P, DCLRE1CP1,
ZNF518B, SYNJ2, UTP25, IFIT5, ATP2B3, ABCB11, TRPM1, CDC42EP1, SND1, HELZ2, MIA-RAB4B, IFI6, LAMB1, IFIT3, RP11-476C8.2, NR3C2, MX1, CEACAM20, RRN3, RP11-331F4.4, IFIT1, PALM2AKAP2, EPHA2, SNAPC1, STK35,
RP11-55J15.2, ATE1OSP, HSD3B2, FAM194C, FBXO39, TRIM39, NPBWR1, CMTR1, SMIM23, USP7, NLRP9, CNP, CD274, HERC6, DGCR8, DASS-161H22.6, RRH, RPS20P23, CEP104, EXOC1, OR2K2, EPHA8, ZRSR2P1, TECTA, RNF133,
AC069282.6, NOP14, ALKBH1, KMT5A, PKN1, GJB4, AMOTL2, PLD6, NOTCH1, SMCR8, DHX33, PUS7, NHLH1, TMEM62, ANKRD50, TNFRSF10B, LRRC59, MCM3AP, SH2D4B, RP11-1319K7.1, RP11-195E2.2, FUT7, ARHGEF28, OAS2, MAJIN,
SLC10A5, SPIRE1, MEI4, CDCA4P4, ZMYM4, OSBP, ZNF280C, AP3D1, POLR3D, IFIH1, TTC38, YEATS2, OAS3, CSNK2A1, POLR3C, RP4-641G12.3, PRDM4, GDF15, RP1-102E24.6, DDX60L, ZBTB5, PARP12, MTOR, TNFRSF10A, ZNF543,
ZXDA, CTNNA1, ZNF112, COG2, UBFD1, TMEM69, DDX60, NXF5, ADAR, ZNF614, PTPRK, ISG15, LRPPRC, TVP23C-CDRT4, DNAJC14, ERC2, HSD17B3, SP110, KLRA1P, EGFL7, ARL14, NUP98, MEX3C, ERN1, GAL3ST1,
PLK2, SLC35D2, ZCCHC18, VWA3A, ATF4, ZNF879, ZFR, RNF40, ETV7, GAL, MERTK, ZBTB40, EPSTI1, UNC5CL, OASL, GRAMD1C, KIAA0753, EIF2A, SLC35G2, RP11-113K21.3, DTX3L, SAMD9, ALG2, TMED2, XPO5,
ARFGEF2, PARP10, ARHGAP29, EIF4G1, LRSAM1, FEZ2, RP11-15H20.8, RP11-466G12.3, BNIP5, DIP2B, RNF31, DLC1, SLC10A1, SP6, RP11-292B8.2, COPB1, MATN1, STX1A, CDC42BPB, SETD3, ZNF790, HEATR1, DDX31, RP11-195E2.1, BHLHA15,
CDYL2, IP6K1, GABRR2, GRIK4, SLC7A2, TADA2B, RAD21L1, RNF148, GJB5, YTHDF2, DHX58, TRIM14, RP11-362M19.1, MTCH1, MYOF, FAM168B, HARBI1, PSMD4P1, SHFL, RTP4, LATS2, LLNLR-304A6.2, ZNF623, CLDN6, BCAN,
ASB6, PPP4R1, SMG8, LY6G6C, PNPT1, BAG5, FBLIM1, FAN1, MTA3, SUPT6H, MX2, ZNF317, ZNF285BP, SART3, GNAT1, UVRAG, TRIM25, POGK, OAS1, EIF4A1, C22orf23, FAF2, TMEM185B, ZBTB49, GATAD2A,
IRF7, CSNK1G1, TRIO, CHD8, TEX2, AIRIM, RP11-177C12.1, RASA3, OR10J7P, NEURL3, ZMYND8, DHX37, SHISA5, HSPA9, PP2D1, OR52K3P, KPNA6, KDM2B, UNC93B1, OOSP1, OLFM5P, SLAIN1, USP22, KDM3B, OR10J3
